# decreased synaptic depression

Organism: Rattus norvegicus
Source: Rat Genome Database, Mammalian Phenotype annotations

decrease in the duration of the reduction of effectiveness of synaptic connections between neurons and target after repetitive stimulation

Genes whose perturbation gives this phenotype (1):
- Gnal (G protein subunit alpha L): PMID:31678405

Identifier: MP:0002917
Synonyms: reduced synaptic depression
Parent terms: is a abnormal synaptic depression
